GO term: cellular response to cold
Species: Gallus gallus
Database: Gene Ontology annotations
Description: Any process that results in a change in state or activity of a cell (in terms of movement, secretion, enzyme production, gene expression, etc.) as a result of a cold stimulus, a temperature stimulus below the optimal temperature for that organism.
Identifier: GO:0070417
Synonyms: cellular response to cold stress
Parent terms: is a response to cold; is a cellular response to stress
Aspect: biological process
Evidence codes: IEA electronic annotation; IEP expression pattern; ISS sequence or structural similarity

Genes annotated directly (2):
- DNAJC3 (DnaJ heat shock protein family (Hsp40) member C3): involved in, ISS
- IL6 (interleukin 6): involved in, IEP PMID:16150487

Genes annotated directly: involved in, IEA (5):
- A0A8V0YN14
- CIDEA (cell death-inducing DFFA-like effector a)
- EIF2AK3 (eukaryotic translation initiation factor 2 alpha kinase 3)
- EIF2AK4 (eukaryotic translation initiation factor 2 alpha kinase 4)
- RNF34 (ring finger protein 34)
